Organism: Pseudomonas aeruginosa PAO1
Source: Gene Ontology annotations
Aspect: cellular component
Evidence codes: IBA biological aspect of ancestor

Genes annotated directly (1):
- accD (acetyl-CoA carboxylase carboxyltransferase subunit beta): part of, IBA

GO term: acetate CoA-transferase complex
A heterotetrameric enzyme complex made up of two alpha subunits and two beta subunits. Part of the acetyl-CoA carboxylase complex. Catalyzes the transfer of a carboxyl group to form malonyl-CoA.
Identifier: GO:0009329
Parent terms: is a transferase complex; part of acetyl-CoA carboxylase complex
